regulation of growth rate
Danio rerio, Gene Ontology annotations

Any process that modulates the rate of growth of all or part of an organism.

Identifier: GO:0040009
Parent terms: is a regulation of growth
Child terms with annotated genes: negative regulation of growth rate (1)
Aspect: biological process
Evidence codes: IMP mutant phenotype

Genes annotated directly (1):
- lin28b (lin-28 RNA binding posttranscriptional regulator B): acts upstream of or within, IMP PMID:31792362

Further genes annotated to more specific terms (1):
- mstnb (myostatin b)
